Organism: Homo sapiens
Source: Orphanet rare diseases and associated genes

Associated genes (3):
- GNAT1 (G protein subunit alpha transducin 1): disease-causing germline mutation(s), PMID:8673138 PMID:22190596
- PDE6B (phosphodiesterase 6B): disease-causing germline mutation(s), PMID:8075643
- RHO (rhodopsin): disease-causing germline mutation(s), PMID:9888392

Disease: Congenital stationary night blindness, Riggs type
Identifier: ORPHA:714096
Parent terms: is a Congenital stationary night blindness
